microRNA set: type II interferon binding (GO:0019964)
Species: Mus musculus
Database: miEAA, GO Annotations indirect mature

microRNAs (2):
- mmu-miR-17-5p
- mmu-miR-340-5p
